GO term: response to diphenyl ether
Species: Homo sapiens
Database: Gene Ontology annotations
Description: Any process that results in a change in state or activity of a cell or an organism (in terms of movement, secretion, enzyme production, gene expression, etc.) as a result of a diphenyl ether stimulus.
Identifier: GO:1901497
Parent terms: is a response to ether
Aspect: biological process
Evidence codes: IEA electronic annotation

Genes annotated directly (1):
- CYP1A1 (cytochrome P450 family 1 subfamily A member 1): involved in, IEA
